Gene list: pabpn1
Species: Homo sapiens
Database: Harmonizome dataset GeneRIF Biological Term Annotations
Description: poly(A) binding protein, nuclear 1. This gene encodes an abundant nuclear protein that binds with high affinity to nascent poly(A) tails. The protein is required for progressive and efficient polymerization of poly(A) tails at the 3' ends of eukaryotic transcripts and controls the size of the poly(A) tail to about 250 nt. At steady-state, this protein is localized in the nucleus whereas a different poly(A) binding protein is localized in the cytoplasm. This gene contains a GCG trinucleotide repeat at the 5' end of the coding region, and expansion of this repeat from the normal 6 copies to 8-13 copies leads to autosomal dominant oculopharyngeal muscular dystrophy (OPMD) disease. Related pseudogenes have been identified on chromosomes 19 and X. Read-through transcription also exists between this gene and the neighboring upstream BCL2-like 2 (BCL2L2) gene. [provided by RefSeq, Dec 2010] (NCBI Entrez Gene Database, 8106)
Set type: biological term
Association: gene-biological term associations from literature-supported statements describing functions of genes
Measurement: association by literature curation

Genes (7):
ARIH2, TNPO1, PABPN1, PRMT1, PABPC5, PABPC4, PRMT3
